Gene set: GOBP_PROTEIN_MATURATION
Species: Mus musculus
Database: MSigDB 2026.2.Mm, GO biological process
Description: protein maturation
Exact source: GO:0051604

Members (670):
F3, Pfdn5, Lonp1, Pcsk6, Arl2, Map2k6, Klk11, BC051665, Cpz, Prss12, Cln3, Mettl21a, Ppib, Snrnp70, Grpel2, Cdc37, Erp27, Klk1b1, Pgk1, Ric8a, Ptch1, Pdcd5, Il1r2, Gp9, Serpine1,
Sprtn, Capn2, Dpp8, Ctsz, Grpel1, Prph2, Pcbp2, Bace2, Dnajb14, Pik3c3, Pdia3, Hspa1b, Hspb2, Pidd1, Ccser1, Pet100, Pigl, Serpinh1, Tspan5, Tmprss2, Dnajb8, Lias, Ift172, Cybc1, Gzmb,
Pfdn1, Fxn, Pdcl3, Adam17, Atg4c, C1rl, Casp2, Cts3, Fkbp8, Prf1, Ccbe1, Gzme, Asprv1, Serpine2, Nfu1, Srgn, Casp4, Mbtps2, Pdia2, Shh, Calr3, Cox14, Pggt1b, Fkrp, Canx,
Pmpcb, Fbln1, Mecom, Ace2, Snapin, Bag2, Duoxa2, Phex, Fmr1, Paqr3, Pigw, Cpe, Rnf123, Dhh, Cct4, Furin, Zdhhc9, Clgn, Pmpca, Rap1gds1, Enpep, Ppif, Meltf, Cts8, H13,
Gsdmd, Mkks, Tspan10, Dnaja4, Mcpt4, Zmynd10, Lrrk2, Pdcl, Cisd3, Dnajb3, Prss55, Ptges3, Nudcd3, Calr, Prkacb, Myrfl, Ogt, Pck1, Dhps, Psen2, Tmprss11g, Tmprss3, Notch4, Eef1ece2, Map2k3,
Atpaf2, Ren1, AK157302, Ace, Cdc123, Pisd, Slc30a5, Aplf, Ambp, Pgap2, Dohh, Prss57, Tnp2, Comp, Corin, Atg4b, Dnajc3, Klk1b11, Pdilt, Nudcd2, Dhcr24, Pdrg1, Serpinf2, Rasal2, Mmel1,
Fkbp1a, Ndufab1, Ppia, Pigg, Ero1a, Apoh, Xpnpep3, Mbl2, Stub1, C2, Gp1bb, Mdm2, Gdpd2, F10, Pcsk1n, Spcs2, Klk1b24, Dnajc1, Pcsk5, Crtap, Fkbp6, Piga, Lipt2, Tfr2, Ddi2,
Klk1b16, Immp1l, Tnp1, Hspa4l, Zdhhc5, Sec11c, Qsox1, Prss41, Insig2, Zdhhc20, Pigq, Nlrp1a, Lvrn, Bace1, Ep300, Klk1b4, Pigp, Cln5, LTO1, Mapk11, Src, Calr4, Parl, Dnaja1, Vsir,
Telo2, Cmc1, Cox19, Psmd9, Atox1, Prss50, Pigz, Scg5, Mmp14, Angptl8, Tmprss9, Glrx5, Hspb6, Dnajc18, Pex19, Sde2, Gsn, Tll1, H2bc1, Dnajb4, Dpp9, Pcsk1, Pcsk7, Qpctl, Arv1,
Naa15, Pfdn6, Pigh, Hhat, Lyrm7, Cwc27, Hsph1, Entpd5, Cpb2, Ctsj, Disp1, Hdac4, Prss37, Atp7b, Pak2, Cryaa, C2cd3, Nppb, Prss51, Cpd, Casp3, Pdcl2, Pcsk9, Spcs3, Atg4a,
Tmprss12, Eno1, Pigc, Immp2l, Fgg, Nek7, Cfd, Anp32e, Klk1b22, Dnajc2, Tysnd1, Cct6a, Klk1, Pfdn4, Bag5, Hspa8, Tapbp, Gzmk, Capn1, Ppp1r15a, Actmap, Ufsp1, H2-DMb2, Cwh43, Ggt1,
Hspa5, Tmprss4, Hid1, Klkb1, Cdc37l1, Unc45a, Gsk3b, Pcsk2, F11, Pigt, F5, Tm2d3, Atp23, Rhbdf2, St13, F9, Zmpste24, Isca1, Psen1, Nlrc4, Ift52, Mafb, Prss52, Hpn, Armh3,
Gzmf, Lmf1, Dpm1, Dnajc25, Mvp, Aph1b, Adamts3, Casp12, Tmprss7, Sgta, Itgb3, Zng1, Ncstn, Aasdhppt, Tmprss6, Mcpt9, Spcs1, Pdia5, Cma1, Agr2, Dnajc7, Ric3, Atg4d, Cfb, Sdf2,
Cct8, Tmprss11c, Mep1a, Dffa, Prcp, Stoml2, Dync2h1, Mme, Hspd1, Klk15, Ecel1, Cplane2, Fntb, C1s1, Mms19, Hspa9, Tuba1a, Cfi, Yme1l1, Erp44, Ccdc47, Isca2, Yipf5, Hgfac, Aph1c,
Pgap3, Nudc, Dnaja3, Zpr1, Arxes1, Hypk, Mbtps1, Pign, Hspe1-rs1, Kel, Ctsh, Cstl1, Cdk20, Ldlrad3, Dnajb2, Naglu, Plgrkt, Cct2, Fkbp1b, Afg3l1, Pdia4, Astl, Pigv, Pgap4, Aip,
Klk1b26, Aanat, Prss27, Cntn2, Hspb1, Tmprss11b, Cdh1, Nktr, Dnajb7, Ctsm, Naa10, Ihh, Ahsa2, Ppih, Bag3, Bola3, Gp5, Ahsa1, S100a10, Sdf2l1, Tbce, Bola2, Casp6, Mcpt1, Dnajb12,
Ppig, Cct3, Ppil2, C1ra, Ift88, Fnta, Nmnat3, Cct6b, Tmprss11d, Gzma, F8, Anxa2, Cuzd1, Lmf2, Klk13, Ciao2a, Rhbdd1, Erp29, Hccs, C3, Casp1, Mmp16, Ppil1, Tesc, Yae1d1,
F7, Metap2, Unc45b, Ctla2a, Prep, Naa20, Fga, Fkbp10, Rnf139, Flna, Clec3b, Pigm, Pbdc1, Ric8b, Hsp90ab1, Dnajc5, F13a1, Prdm16, Gp1ba, Rfx4, Naa11, Selenof, Pigb, Ins2, Ahsp,
Ciao2b, Hspa1l, Gli3, Snx12, Prss58, Tasp1, Aim2, Cpn1, Rps6ka2, Hspa1a, Pigx, Prkaca, Nkd2, Ctnnd1, Tmprss5, Wdr72, P3h1, Klk1b3, Ciao1, Tll2, Galnt2, Dnajb5, Ctsl, Cpm, Dnajb11,
Ggcx, Aph1a, Ftmt, Hsp90b1, Klk1b8, Ppie, Afg3l2, Masp2, Clpx, Gzmg, Fkbp4, Dnaja2, Nppc, F12, Gpaa1, Plg, Gzmd, Tspan14, Chchd4, Ikbkb, Mesd, Cma2, Hpse, Vbp1, Prss47,
Slc39a13, Cct7, Cct8l1, Pthlh, Klk14, Fkbp9, Tmprss11f, Tmprss13, Myrf, Hspa14, Naa50, Cryab, Acp4, Klk1b27, F13b, Cpa3, Klk7, Wdr83os, Naa16, Fgb, Tmprss11e, Clu, Hsp90aa1, Dnajb6, Mcpt2,
Prss22, Parp1, Klk1b5, Bmp1, Pgap1, Psenen, Bag1, Sufu, Cct5, H2-DMa, Ppid, Atp6ap2, Thbs1, Tmem98, Ubac1, Creld2, Ptges3l, Tbcd, St14, F2, Tspan33, Naa80, Kat2b, Prdx4, Coa3,
Tmem260, Crebbp, Car10, Hp, Elp6, Slc30a8, Casp7, Pfdn2, Ttc4, Casp8, Ube4b, Tspan15, Mapk14, Plau, Tspan17, Fkbp5, Myc, Mppe1, Nppa, Adam9, Ece2, Pigf, Nlrp6, Mcpt8, Ctsg,
Masp1, Wipf1, Ctss, Dnlz, Btrc, Adamts2, Pigk, Klk1b21, Nlrp3, Spg7, Dnajb13, Khsrp, Naa60, P4hb, Cisd1, Klk1b9, Ppic, Ppil3, Tmprss15, Ero1b, Pigu, Metap1, Hspa4, Insig1, Lonp2,
Lipt1, Txndc5, Fuz, Grn, Fam111a, P2rx7, Adam19, Spon1, Oma1, Anpep, Trap1, Klk4, Prss8, Vps35, Adam10, Hjv, Dnajb1, Inpp5b, Pyurf, Dpm2, Plat, Hspe1, Casp9, Tsc1, Myh9,
Gzmc, Pigyl, Pcbp1, H2-DMb1, Gas1, Pigs, Lgmn, Chac1, Qsox2, Akt1, Sh3glb1, Tmprss11a, Ranbp2, Ctse, Cd74, Timm17a, Ece1, Pofut2, Rnpep, Fn1, Pigo, Pam, Hspa13, C1s2, Ace3,
Chordc1, Dnajc10, Pcsk4, B2m, Icmt, Tcp1, Glg1, Tor1a, Klk8, Chst8, Plaur, Arxes2, Prss3b, Map3k20, Gbp5, Sec11a, Usp17le, C1rb, Hspa2, Rce1
